ZNF438 (zinc finger protein 438)
Homo sapiens, ChEA3 tissue library, hematopoietic

Content: genes co-expressed with the factor in samples of this tissue

Co-expressed genes (300):
RP11-71H17.1, RD3L, GPRASP3, ZBTB34, YWHAZ, UBE2V1P6, ELOVL7, PIP4K2A, SLC25A20P1, PARVB, SLC7A5P2, NCOA1, B3GAT2, NSF, RP11-452J6.2, RP11-485M7.1, SGPL1, MTND6P8, RP11-508N22.9, SUGT1P1, RP11-432F4.2, ATRN, NDFIP1P1, MZT1P1, GOLGA6L16P,
OR52T1P, RP11-169E6.3, AP000362.1, ARPC3P5, PLK4, VAMP3, SEPTIN7P5, GCNT4, RP11-1221G12.2, ENDOU, SRGAP2C, TMEM50A, ZBTB46, RAB1C, RPS15AP24, YEATS4, ALPK2, ATL3, NPM1P52, TM6SF1, NDUFB4P2, GABPA, RP11-465I4.3, AC002542.2, POLR3GP1,
DLK1, SCAPER, RP11-752P2.2, PRDX2P4, SPINK4, NAT1, NRIP3, CARMIL1, MTND6P12, ETV3, RP11-927P21.9, RHBDL2, CAMTA1, RO60, TMEM91, AC092646.2, F11, OR4D6, IL25, YWHAZP3, RP11-339A11.1, SLC16A7, AL360294.1, UBTFL2, RP11-646E18.3,
RP11-358N4.5, RP11-529P9.1, RP11-529A4.9, OR7E97P, RP1-85D24.4, CTD-3020H12.3, RP11-424I3.1, RP11-983C2.1, RP11-47G4.1, PGBD4P2, CTA-85E5.7, HPRT1P3, TRAV11, AC097523.3, FSD1L, RP11-164A6.1, PHB2P1, MKRN6P, SNURFL, RP3-407E4.3, NT5CP1, AC005176.3, RP11-451F14.1, AL050303.11, FMO2,
IFNL4P1, GCKR, OR4A9P, COX6CP3, SLCO1B1, RP11-265G8.3, CKBP1, PPP1R26P2, IFNL3, CLEC4GP1, AC016908.1, RP11-69H7.4, CTD-2144E22.11, BZW1, SSU72L2, BTG3, KDELR3, ADGRF2P, DYNLT2B, ATP5PDP3, GRB2, SNX33P1, WNT11, FAR2P3, BTF3P2,
SLC41A3, RP13-347D8.1, PEX11A, MTND1P30, OR4Q3, MTATP6P17, KIFAP3, IFT43, SLC22A2, MECOM, OR11H5P, CASP8, HNRNPA1P53, FAM166AP6, LRRTM2, RPL15P21, RP5-1136G13.1, PDCL, POU4F3, OR7E22P, RIMS1, RTN3, RP1-309K20.6, RP11-510P12.1, AC112229.6,
RP11-692E14.1, RP11-50I19.1, RP11-530I17.2, RCC2P8, AP000350.6, RP11-68E19.1, FAM199X, CPNE1, OR6Y1, RP1-69B13.2, P2RX3, SMG1P6, PHACTR2P1, RP11-640M9.4, OOEP, RP11-157D18.2, ZNF26, RP11-91K8.4, MAS1LP2, FAM13B, P2RX6P, KLHL5, PXT1, RP11-46D6.4, KRT18P11,
RP11-1223D19.5, LYPLAL1, BMP6P1, RP11-109E12.4, DTD1, AC100821.1, PUS10, OR11H6, EIF2AK2, HMOX2, ATP11C, TAS2R64P, POU5F2, HTR2B, H3P26, ACTN4P2, EEA1, SKIL, NT5CP2, NLGN4X, TRO, CTD-2213F21.1, BNIP3P4, SPANXN5, SELENOS,
CHSY1, DHX32, JKAMP, THUMPD3, VN1R3, PTBP2, RPS26P35, AC022182.2, RP11-768G3.1, RBM23, CAPZA1, RAD9B, MTND6P18, MTCO1P54, TCEAL5, TRIM49D2, MTND6P7, PDK3, WFDC5, USP12PX, CNOT6, GTF2H2B, HNRNPA1P26, SLC68A2P, GSTA5,
BEST4, TFF2, CCDC28B, PLCB1, KRT32, MOG, ADGRL1, CDC14C, KIAA0232, MTHFD1L, TSPAN2, BGLAP, SH3BGRL, CTNNB1, BHMT, TMPRSS12, IGFL3, TMEM179B, AFAP1, COMMD10, FOXD4L4, SLC18A2, PPP1R3F, RFX1, VWA7,
GAN, YWHAZP6, SCAMP3, TOR1AIP2, RP1-283E3.4, CLK1, PEAR1, ZNF92P1Y, C2orf68, NT5C1B, AC130709.1, ANXA4, RP11-475E11.2, AQR, FNIP1, POLR2G, ARNT, RP11-257K9.8, AKAP4, EIF4A1P2, VTCN1, CCDC22, HLA-DRB5, KANK3, SDCBP,
HSPD1P14, ATP5PDP4, CHRD, RP11-224P11.1, SPRED3, RP11-169L17.3, AC010525.5, CTB-52I2.4, RP11-578F21.3, RP11-713P14.1, WI2-2118C23.2, LARGE1, SF3A3, IGBP1P4, RPL36AP13, MIDEAS, RP11-478B9.3, HCG4P7, INHBC, AC002519.6, MCTP1, RP4-725K1.1, RGS8, SRMS, SLC50A1
